Organism: Homo sapiens
Source: Enrichr library DisGeNET
Set type: genes associated with a disease
Resource: https://www.disgenet.org

Genes (12):
- CLU (clusterin)
- MUC5AC (mucin 5AC, oligomeric mucus/gel-forming)
- CTU1 (cytosolic thiouridylase subunit 1)
- FH (fumarate hydratase)
- RASSF1 (Ras association domain family member 1)
- TP53 (tumor protein p53)
- BRAF (B-Raf proto-oncogene, serine/threonine kinase)
- PLAU (plasminogen activator, urokinase)
- MUC2 (mucin 2, oligomeric mucus/gel-forming)
- VEGFA (vascular endothelial growth factor A)
- KRAS (KRas proto-oncogene, GTPase)
- REG4 (regenerating family member 4)

Set: Cystadenoma, Mucinous
